Gene set: Lissencephaly
Species: Homo sapiens
Database: Enrichr library GeDiPNet 2023
Set type: genes associated with a disease
Resource: http://gedipnet.bicnirrh.res.in/

Genes (30):
CPAP YWHAE TMTC3 MPDZ TUBA1A LAMB1 EXOSC3 CTNNA2 CTU2 SLC25A19 MACF1 NBN PEX26 CRADD FTO NDE1 PAFAH1B1 TUBB3 DCX BLTP1 STS MNT TUBA3E HIC1 PEX13
PSAT1 DLD CDK5 PHGDH ACTG1
